Pireneitega luctuosa: curated Gene Ontology annotations
Source: UniProt-GOA
Evidence codes: EXP inferred from experiment; IDA direct assay

sodium channel inhibitor activity (molecular function, GO:0019871)
- P83257 (Delta-amaurobitoxin-Pl1b): enables, IDA PMID:10971590
- P83259 (Delta-amaurobitoxin-Pl1d): enables, IDA PMID:10971590
- P83256 (Delta-amaurobitoxin-Pl1a): enables, IDA PMID:10971590
- P83258 (Delta-amaurobitoxin-Pl1c): enables, IDA PMID:10971590

toxin activity (molecular function, GO:0090729)
- P83257: enables, IDA PMID:10971590
- P83259: enables, IDA PMID:10971590
- P83256: enables, IDA PMID:10971590
- P83258: enables, IDA PMID:10971590

extracellular region (cellular component, GO:0005576)
- P83257: located in, EXP PMID:10971590
- P83256: located in, EXP PMID:10971590
- P83258: located in, EXP PMID:10971590

venom-mediated inhibition of voltage-gated sodium channel activity (biological process, GO:0044493)
- P83257: involved in, IDA PMID:10971590
- P83259: involved in, IDA PMID:10971590
- P83258: involved in, IDA PMID:10971590
